negative regulation of mesenchymal cell apoptotic process (GO:2001054)
Homo sapiens, miEAA, GO Annotations indirect mature

microRNAs (3):
hsa-miR-1180-3p, hsa-miR-484, hsa-miR-744-5p
